AKAP13 (Homo sapiens): relations recorded in curated interaction databases

AKAP13 interacts with AGR2 (BioGRID) [PMID 30575818]; ANG (IntAct) [PMID 28777577]; ANXA2 (IntAct/BioGRID) [PMID 32203420]; APC (IntAct/BioGRID) [PMID 26496610]; APP (BioGRID) [PMID 21244100]; ARHGEF18 (BioGRID) [PMID 35271311]; ARHGEF28 (IntAct) [PMID 32203420]; ATG16L1 (BioGRID) [PMID 30196744]; BAK1 (IntAct/BioGRID) [PMID 17353931]; CCNF (BioGRID) [PMID 36114006]; CCNT1 (BioGRID) [PMID 32203420]; CCNT2 (IntAct/BioGRID) [PMID 32203420]; CTDP1 (IntAct/BioGRID) [PMID 31240132]; CTNNAL1 (BioGRID/HPRD) [PMID 12270917]; CUL3 (BioGRID) [PMID 35563538]; DDX42 (BioGRID) [PMID 32203420]; EFTUD2 (BioGRID) [PMID 28515276]; EGLN3 (BioGRID) [PMID 26972000]; ESR1 (IntAct/BioGRID/HPRD) [PMID 9627117]; ESR2 (BioGRID/HPRD) [PMID 11579095, 29509190]; FBXW11 (BioGRID) [PMID 25515538]; FBXW7 (BioGRID) [PMID 33658012]; GALM (BioGRID) [PMID 33961781]; GNA12 (BioGRID/HPRD) [PMID 14636890]; GNAQ (BioGRID/HPRD) [PMID 11278452].
AKAP13 interacts with HARS2 (BioGRID) [PMID 33961781]; HNF4A (BIND) [PMID 14988562]; HNRNPL (BioGRID) [PMID 28611215]; INSYN1 (BioGRID) [PMID 33961781]; LIN28A (IntAct) [PMID 34816099]; LINC00839 (BioGRID) [PMID 30631154]; LNX1 (BioGRID) [PMID 29121065]; LRRC31 (BioGRID) [PMID 33005030]; MAP1LC3A (BioGRID) [PMID 19696020]; MAP2K3 (BioGRID) [PMID 35831314]; MAP3K20 (BioGRID) [PMID 35831314]; MARK3 (IntAct/BioGRID) [PMID 32707033]; MKI67 (IntAct/BioGRID) [PMID 30021884]; MTA1 (BioGRID) [PMID 32203420]; MTR (IntAct/BioGRID) [PMID 26186194, 28514442, 33961781]; MYC (BioGRID) [PMID 29467282, 35013218]; MYCN (BioGRID) [PMID 35013218]; NHLRC2 (BioGRID) [PMID 30397336]; NME2 (BIND) [PMID 15249197]; NUDT21 (BioGRID) [PMID 32203420]; ONECUT1 (BIND) [PMID 14988562]; PCMT1 (BioGRID) [PMID 32203420]; PFN1 (BioGRID) [PMID 34079125]; PPARA (BioGRID/HPRD) [PMID 9627117]; PPP1CC (BioGRID) [PMID 30344098].
AKAP13 interacts with PRDX2 (BioGRID) [PMID 32203420]; PRKACA (IntAct/BioGRID) [PMID 15383279, 32203420, 33957083, 35271311]; PRKAR2A (IntAct/DIP/BioGRID/HPRD) [PMID 1618839, 7929081, 12672969, 15383279, 32203420]; PRKAR2B (IntAct/BioGRID) [PMID 26186194, 28514442, 33961781]; PRKCA (BIND/BioGRID) [PMID 15383279]; PRKCH (BIND/BioGRID) [PMID 15383279]; PRKD1 (BIND/BioGRID) [PMID 15383279]; PRKN (BioGRID) [PMID 35256949]; PRNP (BioGRID) [PMID 36543142]; PRP4K (BioGRID) [PMID 32203420]; RANBP2 (IntAct/BioGRID) [PMID 20936779]; RHOA (IntAct/BioGRID/HPRD) [PMID 11696353, 12423633, 19696020, 31871319, 32203420, 34591642]; RHOB (BioGRID) [PMID 34079125]; RNF123 (BioGRID) [PMID 29676528]; ROCK2 (IntAct/BioGRID) [PMID 32707033]; RTKN (BioGRID) [PMID 19696020]; RXRB (BioGRID/HPRD) [PMID 9627117]; SFN (IntAct/BioGRID) [PMID 36931259]; SRPK2 (BioGRID) [PMID 26167880]; SRRM1 (BioGRID) [PMID 32203420]; STAU1 (BioGRID) [PMID 36232890]; TAX1BP1 (BioGRID) [PMID 33545068]; TGM2 (IntAct) [PMID 16301118]; THRA (IntAct/BioGRID/HPRD) [PMID 9627117]; TIPARP (BioGRID) [PMID 35439318].
AKAP13 interacts with TKFC (BioGRID) [PMID 33961781]; TOP3B (BioGRID) [PMID 35748872]; TRIM25 (BioGRID) [PMID 29117863]; TRIM67 (BioGRID) [PMID 36215168]; UBB (IntAct/BioGRID) [PMID 26186194, 28514442, 33961781]; ULK1 (IntAct/BioGRID) [PMID 32707033]; VIRMA (BioGRID) [PMID 29507755]; YTHDC1 (BioGRID) [PMID 34048709]; YWHAB (IntAct/BioGRID/HPRD) [PMID 15229649, 15324660, 15691829, 17353931, 28514442, 33961781 and 2 more]; YWHAE (IntAct/BioGRID/HPRD) [PMID 15229649, 35271311, 36931259]; YWHAG (IntAct/BioGRID/HPRD) [PMID 15324660, 17353931, 28514442, 33961781, 35271311, 36931259]; YWHAH (IntAct/BioGRID) [PMID 28514442, 33961781, 35271311, 36931259]; YWHAQ (IntAct/BioGRID) [PMID 28514442, 33961781, 36931259]; YWHAZ (IntAct/BioGRID/HPRD) [PMID 15161933, 15229649, 25266655, 28514442, 33961781, 35271311 and 1 more]; ZDHHC5 (IntAct) [PMID 31402609]; ZRANB1 (BioGRID) [PMID 35944360]; ZYX (BioGRID) [PMID 34079125].
AKAP13 is in a complex with MAP2K3 (CORUM) [PMID 21224381]; MAP3K20 (CORUM) [PMID 21224381]; MAPK14 (CORUM) [PMID 21224381]; PKN1 (CORUM) [PMID 21224381].